Dna-(apurinic or apyrimidinic site) lyases (DAPLYA)
Drosophila melanogaster, FlyBase gene groups

Identifier: FBgg0000865
Parent terms: subgroup of Carbon-oxygen lyases (COLYA)

Members (4):
AlkB Nthl1 Ogg1 RpS3
